GO term: positive regulation of asymmetric cell division
Species: Arabidopsis thaliana
Database: Gene Ontology annotations
Description: Any process that activates or increases the frequency, rate or extent of asymmetric cell division.
Identifier: GO:0045770
Synonyms: up regulation of asymmetric cell division; up-regulation of asymmetric cell division; upregulation of asymmetric cell division
Parent terms: is a regulation of asymmetric cell division; is a positive regulation of cell division
Regulates: positively regulates asymmetric cell division
Aspect: biological process
Evidence codes: IMP mutant phenotype

Genes annotated directly (1):
- FEZ (NAC (No Apical Meristem) domain transcriptional regulator superfamily protein): acts upstream of or within, IMP PMID:19081078
